E2F5
Homo sapiens, miEAA, miRTarBase mature

microRNAs (26):
- hsa-let-7b-5p
- hsa-let-7c-5p
- hsa-miR-1-3p
- hsa-miR-106b-5p
- hsa-miR-1233-3p
- hsa-miR-124-3p
- hsa-miR-129-1-3p
- hsa-miR-129-2-3p
- hsa-miR-154-5p
- hsa-miR-17-5p
- hsa-miR-181a-5p
- hsa-miR-192-5p
- hsa-miR-205-5p
- hsa-miR-20a-5p
- hsa-miR-20b-5p
- hsa-miR-218-2-3p
- hsa-miR-335-5p
- hsa-miR-34a-5p
- hsa-miR-378a-3p
- hsa-miR-519d-3p
- hsa-miR-584-5p
- hsa-miR-6501-3p
- hsa-miR-758-5p
- hsa-miR-93-5p
- hsa-miR-98-3p
- hsa-miR-98-5p
